Organism: Xenopus tropicalis
Source: Alliance of Genome Resources disease annotations
Evidence codes: IEA electronic annotation

Associated genes (1):
- stim1 (stromal interaction molecule 1): implicated via orthology, IEA based on STIM1 (Hsa)

Disease: immunodeficiency 10
A T cell and NK cell immunodeficiency characterized by onset in childhood of recurrent infections due to defective T- and NK-cell function that has material basis in homozygous mutation in the STIM1 gene on chromosome 11p15.4.
Identifier: DOID:0111970
Synonyms: CID due to STIM1 deficiency; combined immunodeficiency due to STIM1 deficiency; IMD10; Immune Dysfunction with T-Cell Inactivation due to Calcium Entry Defect 2; STIM1 deficiency
Parent terms: is a autosomal recessive disease; is a T cell and NK cell immunodeficiency; is a severe combined immunodeficiency
